Organism: Rattus norvegicus
Source: Gene Ontology annotations
Aspect: biological process
Evidence codes: IEA electronic annotation; IMP mutant phenotype; ISO sequence orthology; ISS sequence or structural similarity

Genes annotated directly (8):
- Ccn1 (cellular communication network factor 1): involved in, IMP PMID:27653023
- Cd74 (CD74 molecule): involved in, ISS; ISO
- Hdac1 (histone deacetylase 1): involved in, IMP PMID:22772764
- Lrp1 (LDL receptor related protein 1): involved in, IMP PMID:21290408
- Mcoln2 (mucolipin TRP cation channel 2): acts upstream of or within, ISO
- Postn (periostin): involved in, IMP PMID:24260297
- Tgfb1 (transforming growth factor, beta 1): involved in, IEA; ISO
- Tnf (tumor necrosis factor): involved in, IEA; ISO

Genes annotated directly: involved in, ISO (6):
- Defb25 (defensin beta 25)
- Hmgb1 (high mobility group box 1)
- Lpl (lipoprotein lipase)
- Mif (macrophage migration inhibitory factor)
- Tirap (TIR domain containing adaptor protein)
- Tlr4 (toll-like receptor 4)

GO term: positive regulation of chemokine (C-X-C motif) ligand 2 production
Any process that activates or increases the frequency, rate or extent of chemokine (C-X-C motif) ligand 2 production.
Identifier: GO:2000343
Synonyms: positive regulation of CCL2 secretion; positive regulation of CXCL2 production; positive regulation of MIP-2 production; positive regulation of MIP2 production; positive regulation of SCYB2 production
Parent terms: is a positive regulation of chemokine production; is a regulation of chemokine (C-X-C motif) ligand 2 production
Regulates: positively regulates chemokine (C-X-C motif) ligand 2 production
